GO term: negative regulation of pyrimidine nucleobase metabolic process
Species: Saccharomyces cerevisiae S288C
Database: Gene Ontology annotations
Description: Any process that stops, prevents, or reduces the frequency, rate or extent of the chemical reactions and pathways involving pyrimidine nucleobases.
Identifier: GO:0045984
Synonyms: down regulation of pyrimidine base metabolic process; down-regulation of pyrimidine base metabolic process; downregulation of pyrimidine base metabolic process; negative regulation of pyrimidine base metabolic process; negative regulation of pyrimidine base metabolism
Parent terms: is a negative regulation of nucleobase-containing compound metabolic process; is a negative regulation of small molecule metabolic process
Regulates: negatively regulates pyrimidine nucleobase metabolic process
Aspect: biological process
Evidence codes: IDA direct assay

Genes annotated directly (1):
- URA2 (bifunctional carbamoylphosphate synthetase/aspartate transcarbamylase): involved in, IDA PMID:5651325
